# transposable element silencing by piRNA-mediated heterochromatin formation

Organism: Sus scrofa
Source: Gene Ontology annotations
Aspect: biological process
Evidence codes: IEA electronic annotation; ISS sequence or structural similarity

A transposable element silencing mechanism in which a Piwi-associated RNA (piRNA) triggers heterochromatin assembly. Heterochromatin is a chromatin conformation that is refractory to transcription.

Genes annotated directly (3):
- DDX4 (DEAD-box helicase 4): acts upstream of positive effect, ISS
- PIWIL1 (piwi like RNA-mediated gene silencing 1): involved in, IEA
- TDRD9 (tudor domain containing 9): involved in, IEA

Identifier: GO:0141006
Parent terms: is a piRNA-mediated heterochromatin formation; is a transposable element silencing by heterochromatin formation
